Organism: Homo sapiens
Source: Gene Ontology annotations
Aspect: biological process
Evidence codes: IBA biological aspect of ancestor; IDA direct assay; IEA electronic annotation; IMP mutant phenotype; ISS sequence or structural similarity

Genes annotated directly (14):
- CRY1 (cryptochrome circadian regulator 1): involved in, ISS; IEA
- MGRN1 (mahogunin ring finger 1): involved in, IDA (part of negative regulation of melanin biosynthetic process) PMID:19737927; IDA (part of positive regulation of appetite) PMID:19737927
- CCL5 (C-C motif chemokine ligand 5): involved in, IDA PMID:10734056
- RGS14 (regulator of G protein signaling 14): involved in, ISS; IEA
- RGS4 (regulator of G protein signaling 4): involved in, IBA; IEA
- PLEK (pleckstrin): involved in, IDA PMID:7782310
- ADRB2 (adrenoceptor beta 2): involved in, IDA PMID:15123695
- RGS7 (regulator of G protein signaling 7): involved in, IDA PMID:36996198
- DRD3 (dopamine receptor D3): involved in, IEA
- RPGRIP1L (RPGRIP1 like): involved in, IDA PMID:19464661
- KLK14 (kallikrein related peptidase 14): involved in, IDA PMID:16885167
- CXCL8 (C-X-C motif chemokine ligand 8): involved in, IDA PMID:10734056
- YWHAB (tyrosine 3-monooxygenase/tryptophan 5-monooxygenase activation protein beta): involved in, IMP PMID:21224381
- RGS2 (regulator of G protein signaling 2): involved in, ISS; IBA; IEA

Genes annotated directly: involved in, IBA (10):
- RGS1 (regulator of G protein signaling 1)
- RGS13 (regulator of G protein signaling 13)
- RGS16 (regulator of G protein signaling 16)
- RGS17 (regulator of G protein signaling 17)
- RGS18 (regulator of G protein signaling 18)
- RGS19 (regulator of G protein signaling 19)
- RGS20 (regulator of G protein signaling 20)
- RGS21 (regulator of G protein signaling 21)
- RGS5 (regulator of G protein signaling 5)
- RGS8 (regulator of G protein signaling 8)

Shown not to apply (1):
- ADRB3 (adrenoceptor beta 3): involved in, IDA PMID:15123695

Further genes annotated to more specific terms (50):
ACKR5, ADA, ADM, AGRP, APLP1, ARR3, ARRB1, ARRB2, ASIP, ATP2B4, BECN2, BICD1, CALCA, CRTC3, DRD2, GIPR, GNAI2, GPRASP1, GRK1, GRK2, GRK3, GRK4, GRK6, GRK7, GRM5,
GTF2H2, INPP5A, LY6G6E, MIR101-1, MIR20A, MRAP, MRAP2, PADI2, PALM, PDE2A, PDE3A, PDE3B, PDE4B, PDE4D, PPP3CA, PRKCA, PRKCB, RNF113A, ROBO1, SAG, SERPINE1, SH2B3, SLIT2, SLIT3, SNCA

GO term: negative regulation of G protein-coupled receptor signaling pathway
Any process that stops, prevents, or reduces the frequency, rate or extent of G protein-coupled receptor signaling pathway.
Identifier: GO:0045744
Synonyms: down regulation of G-protein coupled receptor protein signaling pathway; down-regulation of G-protein coupled receptor protein signaling pathway; downregulation of G-protein coupled receptor protein signaling pathway; negative regulation of G protein coupled receptor protein signaling pathway; negative regulation of G protein coupled receptor protein signalling pathway; negative regulation of G-protein coupled receptor protein signaling pathway
Parent terms: is a regulation of G protein-coupled receptor signaling pathway; is a negative regulation of signal transduction
Regulates: negatively regulates G protein-coupled receptor signaling pathway
Child terms with annotated genes: desensitization of G protein-coupled receptor signaling pathway (18); negative regulation of opsin-mediated signaling pathway (4); negative regulation of dopamine receptor signaling pathway (5); negative regulation of adenosine receptor signaling pathway (1); negative regulation of chemokine-mediated signaling pathway (10); negative regulation of thrombin-activated receptor signaling pathway (3); negative regulation of adenylate cyclase-activating G protein-coupled receptor signaling pathway (14); negative regulation of angiotensin-activated signaling pathway (1); negative regulation of phospholipase C-activating G protein-coupled receptor signaling pathway (2); G protein-coupled receptor catabolic process (2)
